Disease: Solitary fibrous tumor
Species: Homo sapiens
Database: Orphanet rare diseases and associated genes
Description: A rare soft tissue tumor characterized by a well-circumscribed mass potentially occurring at any anatomical site, histopathologically showing spindled to ovoid cells arranged around a branching and hyalinized vasculature and variable stromal collagen deposition. Immunohistochemistry reveals CD34 and/or STAT6 expression. NAB2-STAT6 gene fusions are pathognomonic for this tumor, which may be malignant or benign. Clinically, most patients present with a slow-growing, painless mass. Large tumors may cause paraneoplastic syndromes such as Doege-Potter syndrome, with the induction of severe hypoglycemia or acromegaloid features.
Identifier: ORPHA:2126
Parent terms: is a Soft tissue sarcoma; is a Pediatric soft tissue sarcoma

Associated genes (2):
- NAB2 (NGFI-A binding protein 2): part of a fusion gene, PMID:23313952 PMID:23313954
- STAT6 (signal transducer and activator of transcription 6): part of a fusion gene, PMID:23313952 PMID:23313954
